Gata6 (GATA binding protein 6) (part 1 of 2)
Mus musculus, UniBind robust binding sites

Method: ChIP-seq peaks with a well-placed motif match, within 1000 bases of a transcription start site; from most of the collection's experiments

Genes with a site, most supported first (4087):
Tex30, Atf3, Ank3, Appl2, Glipr1, Zbtb39, Phykpl, Gjc2, Snord118, Gm12306, Gabarap, Gm21988, Rnasek, Hic1, Crk, Srsf1, Gm11508, Flrt2, ENSMUSG00000113830, Ninj1, Hnrnpc, Tars1, Rnf19a, Gm26569, Cpox,
Tedc2, Ticam1, Fbxo11, Gata6, Got1, Gm50323, Xpnpep1, Gorasp2, Gm26558, Nfe2l2, E030042O20Rik, Cops2, Galk2, Ptk6, Gm37261, Slc39a8, Arid1a, Fbxo42, Gm43809, Ccng2, ENSMUSG00000105376, Rasal1, Gm15749, Gm38102, Kntc1,
Mrps17, Gm17034, ENSMUSG00000108010, Rybp, Gm44101, Gm43912, C3ar1, Tigar, Gm45555, ENSMUSG00000054247, Ap1m1, Arhgap10, ENSMUSG00000097882, Mon1b, Mphosph6, ENSMUSG00000074065, Sipa1l2, Zfp426, Icam4, Atg4d, Siae, Spa17, Cryab, Zfp609, ENSMUSG00000077939,
Bzw1, Gm29114, ENSMUSG00000094655, Cab39, Gm38312, Clasp1, Epb41l5, Tnni1, Lad1, Ivns1abp, ENSMUSG00000100954, Soat1, Fam20b, Gm4953, Prdx6, Dnm3os, Gm37502, Ndufs2, Ahctf1, ENSMUSG00000073486, Sde2, Tmem63a, ENSMUSG00000089429, Lbr, Calhm5,
Dse, Gm16364, Cdk19, ENSMUSG00000038491, Lims1, Pla2g12b, ENSMUSG00000112592, Hk1, 1110002J07Rik, Gm26576, Tcf3, Tcp11l2, Gnptab, Tmpo, Mon2, Ap1b1, Xbp1, Ccdc117, Gm12053, Zrsr1, Ublcp1, ENSMUSG00000092889, Hnrnph1, Gm11188, Aldh3a2,
Slc16a13, Gm12319, Mir132, Mir212, Myo18a, Utp6, Crlf3, Zfp207, ENSMUSG00000064856, Ska2, Prr11, ENSMUSG00000089404, Zfp652, Zfp652os, Scrn2, Cisd3, Wnk4, ENSMUSG00000065820, Plekhm1, Jpt1, Erln, Gm16045, Ttc32, Rrm2, Arhgap5,
Gm47218, Isca2, Npc2, ENSMUSG00000088789, Mir3069, ENSMUSG00000113722, Akt1, Serpinb6c, Gm48192, Gcnt2, ENSMUSG00000114662, Gm22806, Gm17108, F2rl1, Ankra2, Utp15, Il6st, Oxsm, Gm47794, Psmc6, Abhd4, Emc9, Wbp4, Elf1, Dab2,
Retreg1, Gm34093, Ywhaz, Trps1, Mir1907, Gm24041, Cyrib, Zfp707, Smpd5, Gga1, Fam227a, Parvb, Ncaph2, Lmf2, C230037L18Rik, Pfkm, Atf1, Gm15835, Abcf3, Gm15760, Ephb3, Ccdc50, Hes1, Gm49704, Gm49643,
ENSMUSG00000117324, Tbc1d24, Rab40c, ENSMUSG00000086485, Gm36199, Gm50050, Zfp414, Csnk2b, Gpank1, Mea1, Klhdc3, Rab5a, Plin3, Map3k2, Mcc, Tnfaip8, Gramd2b, Acaa2, ENSMUSG00000088689, Gm23119, Smad7, 4930445N18Rik, Gm45871, Gm50432, Malat1,
Gm37376, Esrra, Stx5a, Mir6992, Fth1, Tjp2, Cep55, ENSMUSG00000069554, Pdlim1, Cuedc2, Ablim1, Fhip2a, B230217O12Rik, Stam, Stamos, Pdss1, ENSMUSG00000069136, Clic3, Gm13547, Phyhd1, ENSMUSG00000085742, Ggta1, Cdca7, Alkbh3, ENSMUSG00000099470,
Hypk, Serinc4, Ctdspl2, Dnaaf9, Tmx4, Mfsd8, Abhd18, Gm2011, Gm10728, Rpl13-ps6, Gmps, Mef2d, Rab13, Gm43062, Dennd2c, Gm43542, ENSMUSG00000064731, Spink4, Il11ra1, Trim14, Gm16731, Susd1, Rraga, ENSMUSG00000098669, Jun,
Pde4b, Ttc39a, Ttc39aos1, ENSMUSG00000095676, Macf1, Stk40, Psmb2, Sfpq, Gjb3, Ppp1r8, Il22ra1, Hnrnpr, Padi6, Nppb, Dnajb6, ENSMUSG00000053121, A230098N10Rik, Gm43692, Sh3tc1, Klf3, Rfc1, 9130230L23Rik, ENSMUSG00000105865, Cwh43, Cxcl3,
Mrps18c, Helq, Gm43511, Ssh1, Gltp, Med13l, Fam216a, Gpn3, Rabgef1, Pop7, 9130604C24Rik, Eif2ak1, Zfp655, Arf5, ENSMUSG00000086542, E230016M11Rik, Gadd45a, Vamp8, Gt(ROSA)26Sor, Gm44079, Rad52, ENSMUSG00000097831, Gm43982, Aebp2, Gm24708,
Gm44698, Plaur, Cox7a1, Tulp2, Gm45808, Grin2d, Gm5331, ENSMUSG00000109637, Spty2d1, Gm32031, Gm32633, ENSMUSG00000108427, Sema4b, Ddias, Prcp, Mogat2, Serpinh1, Arhgef17, Gm44652, Gm15774, Lcmt1, Ypel3, ENSMUSG00000055323, Tlcd3b, Srcap,
1700008J07Rik, Ate1, Gm44647, Tnfrsf22, Rps23rg1, Cln8, Mcph1, Ckap2, Ido2, Mfhas1, Triml2, Slc25a4, Spata4, ENSMUSG00000089708, Nek1, Lsm4, Pik3r2, ENSMUSG00000100691, Med26, Mri1, Pdp2, Matcap1, ENSMUSG00000110611, Pla2g15, Ddx19a,
Slc7a5, ENSMUSG00000074052, Zfpm1, Pard3, ENSMUSG00000111085, Kri1, Prdm10, Tbcel, Hmbs, Gm47964, Adpgk, Pkm, Kif23, Gm47430, Cish, Inka1, ENSMUSG00000088955, Nicn1, Tfe3, ENSMUSG00000102693, Gm23722, Il1rl1, Cflar, Gm37039, Trip12,
Fbxo36, Gin1, Pam, Tsn, ENSMUSG00000100257, Gm28857, Gm26616, Gm37671, Gm37644, Ppox, Mir205, Gm37334, Ppil4, Ginm1, Gtf3c6, ENSMUSG00000065870, Snord3a, Hnrnph3, Pbld2, Tfam, Tspear, Casp14, Polr2e, Gpx4, Gamt,
Adat3, Scamp4, Gm47697, Nedd1, Pawr, Tbc1d15, Tbk1, Ddit3, ENSMUSG00000092384, LOC139637967, Selenom, Gal3st1, Usp34, Snrnp25, Uqcrq, Il13, Zfp867, Pemt, Natd1, Nxn, Gm44787, Ints2, Kat7, Gm11520, Sp2,
Snord104, Gm22711, ENSMUSG00000105884, Cbx2, ENSMUSG00000043993, Cenpo, Ptrhd1, Gm35208, Gm20208, Gm22973, Six1, Plekhg3, Mir5135, Syne3, Inf2, Crip2, Net1, ENSMUSG00000085770, ENSMUSG00000098481, Ddx41, ENSMUSG00000114633, Smad5, ENSMUSG00000098328, ENSMUSG00000098614, ENSMUSG00000098732,
Isca1, ENSMUSG00000089875, Gm5141, Rad17, ENSMUSG00000052293, ENSMUSG00000078941, 4930544M13Rik, 4930467J12Rik, Tmem267, 3110070M22Rik, Pdhb, Tmem253, Traj42, Traj41, Traj15, Traj14, Dad1, Mrpl52, Dcaf11, ENSMUSG00000053588, Sacs, ENSMUSG00000099039, Bnip3l, Ebf2, Nudt18,
Sucla2, Gm7666, Zfr, Gm34150, Gm16137, Ubr5, Gm49312, Asap1, Trappc9, ENSMUSG00000116120, Mcat, ENSMUSG00000092978, Hdac7, Lima1, Gm49494, Nfe2, Gm49538, Parl, Magef1, Dynlt2b, Tnk2, Gm49594, 4930500H12Rik, Cryzl1, Fam3b,
Ezr, A230009B12Rik, Airn, Zfp54, Gm53023, Decr2, Rpl10a, Gm49889, ENSMUSG00000066170, ENSMUSG00000097714, Gm50017, Gm15318, U2af1, Tnf, ENSMUSG00000106106, Mpnd, Plin4, Slc25a23, Map4k3, ENSMUSG00000054957, ENSMUSG00000117446, Calm2, ENSMUSG00000117361, Gm15328, Gm50199,
Gm37774, Sh3tc2, Ccdc68, Tmx3, Capn1, Sac3d1, ENSMUSG00000096774, Mark2, Ptgdr2, Gcnt1, Gm34432, Pcgf5, ENSMUSG00000114796, Zfyve27, Pprc1, Pdcd4, Gm13184, Celf2, Il1rn, Psd4, Man1b1, Sapcd2, AA645442, Ciz1, Garnl3,
Dnajc10, ENSMUSG00000118479, Gm10801, Gm37220, Cstf3, Slc12a6, ENSMUSG00000096764, Nanp, Ahcy, ENSMUSG00000109877, Manbal, Sack1d, Mir7003, Ripor3, Gm14236, Nfatc2, Gm18864, Dnajc19, Platr4, Wwtr1, Rap2b, Gm37696, ENSMUSG00000103513, Fhdc1, Msto1,
ENSMUSG00000097004, Tpm3, Lce6a, Pde4dip, Phgdh, Gm42938, Gm42941, Gm29572, Ampd2, Fnbp1l, Hadh, 5730460C07Rik, Runx1t1, Zbtb5, Gm12529, Gm12608, Tek, C130073F10Rik, Txndc12, Tal1, Rragc, Gm12905, Khdrbs1, ENSMUSG00000086850, Rsrp1,
Gm16287, ENSMUSG00000094359, Casp9, Smim1, Hycc1, Gm26608, Adgrf3, Khk, Lrpap1, Bloc1s4, Gm43701, Gm19060, Lrrc8d, Gm42489, BC051077, Kmt5a, Sbds, Tyw1, Por, Lrwd1, Alkbh4, Mepce, Zcwpw1, Wnt2, Gm43154,
Casp2, Ppm1k, Kdm3a, Gcfc2, Nagk, Timcc, Prokr1, Tamm41, Mkrn2os, Bcl2l13, Usp18, Atn1, Lpar5, Ndufa9, Gpr19, 2810454H06Rik, Pik3c2g, Cnot3, ENSMUSG00000085039, Ptprh, Tmem86b, Cyp2s1, Gm46015, Zfp607b, Supt5,
Hnrnpl, Gm44702, Zfp568, Zfp141, Gm45564, Bcat2, Gm27252, Platr32, Gm15416, Pgm2l1, Gm34821, Folr1, Gm45614, Rras2, Lyrm1, Aldoa, Cdipt, ENSMUSG00000108617, Orai3, Armc5, Zfp696, Mir3103, Gm16201, Nlrp6, Slc25a22,
Tnnt3, Stxbp2, Plat, Tcim, Gm45267, Gm16793, Gm38414, Mvb12a, Lyl1, Mylk3, ENSMUSG00000099812, ENSMUSG00000110661, Ctcf, Agrp, Gm5914, ENSMUSG00000110453, Gse1, 1700016A09Rik, Galnt2, Zfp846, Acp5, Acad8, Thyn1, Ift46, Gm37842,
Gm5121, Scamp2, Rpl4, Zwilch, Parp16, Snx22, Lrrc1, ENSMUSG00000099094, Elovl5, U2surp, Gm28424, Cep70, Gm38327, Dag1, Map4, Tcaim, Clcn5, Flicr, Sulf1, Gm7094, ENSMUSG00000099343, Gm29107, ENSMUSG00000081557, Ptp4a1, Neurl3,
Tmem131, Gm16152, Tpp2, Gm28906, Gm37393, Gm29453, Gm28178, Gm28777, Gm18800, Aox1, ENSMUSG00000089822, Gm20257, ENSMUSG00000085965, Gm37198, Fastkd2, Mdh1b, Plekhm3, Gm28845, Pikfyve, Idh1, Gm38218, ENSMUSG00000093956, ENSMUSG00000093843, Gm29358, Gm37931,
Dnpep, Epha4, Gm28386, ENSMUSG00000099364, ENSMUSG00000113973, ENSMUSG00000101751, B3gnt7, Ackr3, Gm38277, Cops8, Septin2, Hdlbp, Sept2, Thap4, ENSMUSG00000101348, Macir, Gm53038, Ppip5k2, Relch, Pign, Serpinb2, Serpinb10, Gm28189, Gm28466, Ptpn4,
ENSMUSG00000101386, Gm37772, Dars1, Gm28856, Dyrk3, Btg2, Gm28883, Nr5a2, Rnu7-ps3, Gm37101, Nek7, Brinp3, Gm15479, Lamc2, ENSMUSG00000079138, Gm37539, Gm38113, Mrps14, Gm24988, Gm37052, Slc19a2, Ccdc181, Xcl1, Creg1, Aldh9a1,
Atf6, ENSMUSG00000053925, Gm37154, Klhdc9, Cfap45, 4933439K11Rik, ENSMUSG00000103367, Psen2, Degs1, Gm38332, Gm37800, Vash2, Gm38161, ENSMUSG00000097416, ENSMUSG00000094131, Utp25, Gm38036, Mir3962, Cr1l, Pcmt1, Phactr2, Nhsl1, 4930405J17Rik, Akap7, Gm40617,
Frk, Traf3ip2, Gm31992, Amd1, Zbtb24, ENSMUSG00000111131, Gm47392, Prep, Asf1a, Mcm9, P4ha1, ENSMUSG00000094824, Unc5b, Prf1, Ppa1, Mir5108, Ccar1, Ctnna3, ENSMUSG00000074999, 4930563J15Rik, Cdk1, Mrln, Gucd1, Zfp280b, ENSMUSG00000112224,
Tpgs1, Tmem259, Dazap1, Rexo1, Oaz1, Zbtb7a, Gna15, Eid3, Igf1, Gm48882, ENSMUSG00000112439, Btg1, Gm48884, Gm38117, Ppp1r12a, Gm20758, Rab21, ENSMUSG00000112301, Lgr5, Ptprb, Gm32365, ENSMUSG00000112716, Kics2, Ctdsp2, Dctn2,
Rdh1, Rdh16f1, Rdh16, ENSMUSG00000112909, Cs, Rpl41, Rps26, Rab5b, Mtfp1, Gm11959, Ascc2, Gm24958, ENSMUSG00000104880, Gm11401, H2az2, Ccm2, Gm24000, Gm11976, Gm11987, Sertad2, Lgalsl, Gm12037, Gm12050, Rps27a, Clhc1,
Sptbn1, Asb3, Gpr75, ENSMUSG00000080749, Zfp62, Gm12192, Mgat4b, Gm12660, Hnrnpab, Xtbd1, Or2y6, Gdf9, ENSMUSG00000049427, Il4, Csf2, Rapgef6, Lyrm7, Hint1, ENSMUSG00000098349, Llgl1, Mapk7, Akap10, Tnfsf13os, Kctd11, Mir6924,
Eif5a, ENSMUSG00000105100, Zmynd15, Pfn1, ENSMUSG00000089224, Ncbp3, Tlcd2, Pitpna, ENSMUSG00000085088, Tlcd3a, Gm45027, Traf4, Nek8, Tlcd1, Slc13a2, Ift20, Tnfaip1, Atad5, Psmd11, Dusp14, Chct1, Dhx40, Supt4a, Dynll2, Mir378b,
Coil, Gm11496, Dgke, Nme2, Ankrd40, Mycbpap, Itga3, Fam117a, Gm11521, Slc35b1, Gm29477, Gip, Atp5mc1, Hoxb6, Pcgf2, Ormdl3, Psmd3, Rara, Top2a, Krtap4-16, Krt15, Rab5c, Cavin1, Atp6v0a1, Coa3,
Rdm1, ENSMUSG00000065767, Dhx8, Rundc3a, ENSMUSG00000086283, Gjc1, Pecam1, Milr1, Cep95, Ddx5, Gm11649, Gna13, Map2k6, Mif4gd, Unc13d, Fbf1, Evpl, Sphk1, Tmc6, Socs3, Alyref, Anapc11, Mafg, Cenpx, Lrrc45,
Qtgal, Platr19, ENSMUSG00000097627, ENSMUSG00000113093, Gm24922, Polr1f, Gm47954, ENSMUSG00000064489, ENSMUSG00000064663, Gm46328, Gm6218, Slc25a21, Pnn, Mia2, Gm527, Togaram1, Nin, ENSMUSG00000114005, Daam1, Dhrs7, Gm48143, Hif1a, Zbtb25, Sptb, Max,
Actn1, Gm47766, Gm30025, Cox16, Gm49654, Sipa1l1, Dcaf4, Acot3, Gm40474, Gstz1, Gm47109, Gm47139, Rin3, ENSMUSG00000091902, Serpina4-ps1, Serpina3g, Ccdc85c, ENSMUSG00000112971, Gm48630, Tmem179, Cdca4, Crip1, ENSMUSG00000104422, Macc1, Akr1c19,
Akr1c12, Akr1e1, ENSMUSG00000094772, Gm47507, Pitrm1, Gtpbp4, Lgals8, Edaradd, Gm18262, Gm18263, H2ac13, H2bc13, ENSMUSG00000105014, H2bc15, H1f5, ENSMUSG00000083667, H4c4, H4c3, Gm11367, ENSMUSG00000087276, Gmds, ENSMUSG00000113965, Serpinb6b, Gm6093, Gm47916,
Fam50b, ENSMUSG00000100760, ENSMUSG00000114732, Rreb1, Ssr1, Gm47039, Edn1, Dtnbp1, ENSMUSG00000113987, Hrh2, Ctla2a, Gm49391, Ctsm, Cts3, Gm47603, Gm47585, Gm53045, Gm7712, Gm47190, ENSMUSG00000110393, Zfp595, Gm17039, Gm28044, Zfp953, Mrpl36,
Trip13, Brd9, Gm46430, Cast, Glrx, Rfesd, 9330111N05Rik, Gm4211, Polr3g, Mblac2, Tmem167, Xrcc4, ENSMUSG00000091419, Zfyve16, Gm48730, Poc5, Gm35215, Mccc2, Gm54655, Gm38133, Mast4, Cwc27, Srek1ip1, AI197445, Smim15,
Depdc1b, ENSMUSG00000090358, Plk2, Snx18, Isl1, Gm18945, Emb, Gm45521, Dnase1l3, Slc4a7, ENSMUSG00000114296, ENSMUSG00000104183, Dennd6a, Hesx1, Tasor, Dcp1a, Cacna1d, ENSMUSG00000065894, Sftpd, Gm49302, Rnase4, Ang, Zfp219, Trdv4, Traj33,
Traj32, Traj30, Traj29, Traj28, Mmp14, Lrp10, ENSMUSG00000115767, Gm17428, Carmil3, Nrl, Irf9, Nfatc4, Spryd7, ENSMUSG00000114902, Gm18146, ENSMUSG00000097948, Hmbox1, Ints9, 4930438E09Rik, Gm24981, Gm20667, Kctd9, Cdca2, Chmp7, Ccar2,
Sorbs3, Fhip2b, Gm49293, Lpar6, Itm2b, Dgkh, Kbtbd7, Pcdh9, Gm49218, Obi1, Gm35909, 9330188P03Rik, Dnajc3, Oxct1, ENSMUSG00000087221, C9, Rai14, 4930556M19Rik, Gm2606, Dap, Gm49284, ENSMUSG00000115715, Odf1, Gm8705, Gm24789,
Gm49786, Gm19303, Has2os, Derl1, Sack1a, Klhl38, Tmem65, Gm7691, Trib1, 1700012I11Rik, 4930573C08Rik, ENSMUSG00000115693, ENSMUSG00000099958, Gm17189, Gsdmd, Mroh6, Sack1h, Plec, Slc39a4, Slc33a2, Rpl8, Eif3d, Rac2, Josd1, Apobec3,
Mchr1, Slc25a17, Rbx1, Tef, Gm17597, Aco2, Phf5a, Ndufb11b, Pacsin2, Rtl6, A930027H12Rik, Plxnb2, Kif21a, ENSMUSG00000116237, Endou, Ddx23, Mcrs1, 1700120C14Rik, ENSMUSG00000095635, Tmbim6, Bcdin3d, ENSMUSG00000090500, Tmprss12, Tfcp2, Soat2,
Map3k12, Cbx5, Hnrnpa1, Carhsp1, Gm1600, Txndc11, 2310015D24Rik, Parn, ENSMUSG00000089207, Ypel1, Snap29, Pi4ka, Smpd4, ENSMUSG00000116936, AA914427, Tango2, Arvcf, Comt, Txnrd2, Gm49588, B3gnt5, Ap2m1, Gm49750, ENSMUSG00000098103, AU015336,
Cldn1, Gm6029, ENSMUSG00000116946, Ppp1r2, ENSMUSG00000116617, AV205837, Tfrc, ENSMUSG00000116840, Gm10092, Cstdc6, Cstdc5, Gm15845, Stfa3, Hgd, ENSMUSG00000084602, Tigit, Ccdc191, Qtrt2, BC016579, Cd47, Bbx, Zpld1, Nxpe3, ENSMUSG00000116877, Gm26019,
D16Ertd472e, Gm49226, Bach1, Eva1c, Ifnar2, Il10rb, Rcan1, ENSMUSG00000116964, Gm49722, 1810053B23Rik, Hlcs, Gm37259, ENSMUSG00000117289, Hmgn1, B230307C23Rik, ENSMUSG00000097874, Arid1b, 3300005D01Rik, ENSMUSG00000058542, ENSMUSG00000076038, ENSMUSG00000116644, Prdm9, Zfp53, Zfp52, Zfp948,
D330041H03Rik, Traf7, Rab26os, Snord60, Snora64, Gm50085, Luc7l, Dusp1, Ergic1, Atp6v0e, Itpr3, Lemd2, Gm10505, Clps, Pi16, Gm26885, ENSMUSG00000089189, Kank3, Tap1, Psmb9, Ehmt2, Ddx39b, Gm22589, Pou5f1, Tubb5,
Atat1, H2-T24, Trim39, Polr1has, ENSMUSG00000099318, Or1o3, ENSMUSG00000092556, Or2h15, Adgrf4, Slc29a1, F630040K05Rik, Polh, Xpo5, Mir6976, Tfeb, Satb1, Sgo1, Yju2, Gm16712, Gpr108, Rab31, Gm20703, Mettl4-ps1, Clip4, Ypel5,
Dpy30, Hnrnpll, Thada, Crem, Gm6225, Mtpap, ENSMUSG00000117359, Gm35232, Ttc39c, Gm50063, Gm50035, Dsc3, Dsc2, Gm50049, Ino80c, Bin1, Gm50392, Sra1, Pcdhb16, Gm50344, Nr3c1, Spink1, ENSMUSG00000117429, Commd10, ENSMUSG00000117588,
Dtwd2, Gm16283, Gm22597, ENSMUSG00000092866, ENSMUSG00000118153, Smim3, 1500015A07Rik, Fbxo38, Spink10, Txnl1, Wdr7, Fech, Gm50354, Gm50353, Gm50368, ENSMUSG00000118163, Psmg2, Cep76, ENSMUSG00000088659, Dynap, Gm18963, Smad4, D730045A05Rik, Naa12, Txnl4a,
Kcng2, Gm50424, Fbxo15, Pold4, Syt12, Zdhhc24, Ehbp1l1, Gm16538, ENSMUSG00000098462, Syvn1, Naaladl1, Batf2, Atg2a, Slc3a2, Lrrn4cl, Pepf, Mrpl16, Vps13a, ENSMUSG00000046388, Gm52981, Smc5, Gm50445, Cdc37l1, Jak2, Cd274,
ENSMUSG00000117964, Mlana, Brd10, Ankrd22, Ankrd1, Gm47773, ENSMUSG00000114235, Fgfbp3, Exoc6, Fra10ac1, ENSMUSG00000089545, Sfrp5, Cutc, Cox15, Scd3, Pax2, Slf2, ENSMUSG00000100417, Gbf1, 2310034G01Rik, Cyp17a1, Stn1, Gsto2, Gm30381, ENSMUSG00000118003,
ENSMUSG00000097636, 4833407H14Rik, 2700089I24Rik, Taf3, ENSMUSG00000103570, Gm37975, ENSMUSG00000098575, Etl4, Gm13380, Arhgap21, Gm13375, Spopl, Entpd8, Rnf224, Egfl7, Urm1, Pkn3, Fubp3, Abl1, Gm13427, LOC139307843, Slc25a25, Eeig1, Fpgs, Or1j9-ps1,
Rabgap1, Zbtb26, Zbtb6, Dennd1a, ENSMUSG00000108210, Mir181a-2, Ppp6c, ENSMUSG00000100135, Gm13470, Gm13481, Acvr2a, Epc2, ENSMUSG00000085357, Kcnh7, Gm38377, Lrp2, Phospho2, Cfap210, Hoxd8, ENSMUSG00000086813, Gm13726, Nup35, Tfpi, Ube2l6, Or5ak22,
Or5m13, Mir1955, Cd82, Api5, Apip, Pdhx, Gm13869, Ehf, Elf5, Cat, Lmo2, Hipk3, Qser1, BB218582, 4930412B13Rik, Gm13986, Ccdc9b, Rad51, Snap23, Serf2, Sord, Slc28a2, ENSMUSG00000087017, Morrbid, Polr1b,
Itpa, Smox, Shld1, Lrrn4, Rpl26-ps5, Dstn, Gm5535, Kat14, Pet117, Cstdc1, Entpd6, Gins1, Psmf1, Trib3, Tpx2, Pofut1, Plagl2, Gss, ENSMUSG00000085010, Mmp24os1, Ergic3, 6430550D23Rik, Epb41l1, Ralgapb, Pkig,
ENSMUSG00000087129, Ctsa, Neurl2, Zmynd8, Znfx1, Zfas1, Gm25878, ENSMUSG00000098430, ENSMUSG00000087684, Gm11011, Ctsz, Rbbp8nl, Slco4a1, Dido1, Oprl1, Pkia, ENSMUSG00000088004, Armc1, Mtfr1, Hltf, Gm29137, Gm43672, Fndc3b, Mecom, Mynn,
Zfp639, ENSMUSG00000106584, ENSMUSG00000105101, Ccna2, Ankrd50, ENSMUSG00000106000, Gm25487, Noct, Gm37170, Rfxap, Mbnl1, Slc33a1, Mir8120, Gm35584, Arl14, B3galnt1, Gm37685, 6430573P05Rik, Trim2, Fbxw7, Sh3d19, Gm24472, Kirrel1, Fcrl1, Glmp,
Ssr2, Zbtb7b, Gm15417, Pmvk, Il6ra, Gm42809, Rps27, S100a3, S100a9, Prr9, Gm37752, Sprr2j-ps, Ivl, S100a11, Pogz, Arnt, Mir7014, ENSMUSG00000093507, H4c14, Gm38227, ENSMUSG00000087610, Polr3gl, Pdzk1, 4930442L01Rik, Mab21l3,
Gm43243, Trim33, Bcl2l15, Gstm2, Rnpc3, Gm22361, Frrs1, ENSMUSG00000093000, ENSMUSG00000104178, Gm4610, Bcar3, Gm42836, Arln, 4933405D12Rik, Mir367, Mir302d, Mir302c, Mir302a, Mir302b, Gm42629, Ostc, ENSMUSG00000104859, ENSMUSG00000106439, Gm43356, Dapp1,
4930579F01Rik, Eif4e, Mir1956, Gm2574, ENSMUSG00000106057, Clca3a2, Clca4b, ENSMUSG00000106361, Gm43408, Ddah1, 4930503B20Rik, Adgrl4, Zzz3, Gm43400, Gm38139, Fsbp, Gm37355, ENSMUSG00000083872, ENSMUSG00000087049, ENSMUSG00000082367, ENSMUSG00000094959, ENSMUSG00000095871, Mir5123, Fam219a, Dnai1,
Ca9, ENSMUSG00000087142, Glipr2, Tdrd7, Tbc1d2, Alg2, Sec61b, Baat, ENSMUSG00000081504, ENSMUSG00000081755, Rgs3, Orm1, Trim32, ENSMUSG00000081862, Gm12600, Gm49891, Wincr1, Gm12602, Cdkn2b, Junos, Gm12682, Jak1, Gm12797, Gm12720, Gm12715,
Fam151a, ENSMUSG00000084673, Cyp4a29-ps1, Atpaf1, Tspan1, Nasp, Mutyh, Toe1, Gm12994, Plk3, Rnf220, Artn, Elovl1, Gm12898, Guca2a, Scmh1, ENSMUSG00000086153, Rhbdl2, Mycbp, ENSMUSG00000054304, Zscan20, ENSMUSG00000077323, Gm28872, Wdtc1, Pigv,
Gm29942, Rps6ka1, Ldlrap1, ENSMUSG00000088179, Gm23834, ENSMUSG00000085833, ENSMUSG00000101493, Gm13010, Rap1gap, Pla2g2d, Gm21969, Gm13027, Arhgef10l, Padi4, Gm13074, Srarp, 4930455G09Rik, Gm13053, Zfp981, Gm21411, Zfp989, Zfp988, Zfp982, Miip, Fv1,
Agtrap, Gm13203, Dffa, Gm53001, ENSMUSG00000085097, Acot7, Tnfrsf14, Cldn12, Gm42686, Gm15611, Grm3, Sema3c, Gm29254, Gm18830, Srpk2, Abcf2, Smarcd3, Prkag2, Mir1960, Rgs12, Wfs1, Gm20052, Slc2a9, Fbxl5, Gm17977,
Klb, Gm42466, 1700071G01Rik, Fryl, Pdgfra, Mir7025, Aasdh, Gm34648, Gm43057, Adamts3, Epgn, Uso1, Mir6415, Cxcl13, Gm8041, Prkg2, 5430416N02Rik, ENSMUSG00000098711, ENSMUSG00000098793, Lin54, Gm36793, Mir5619, Gm43545, Scpppq1, Zfp326,
E130006D01Rik, ENSMUSG00000105735, 1700095B10Rik, Lhfpl7, Oasl2, Srsf9, Gm14508, 4933424N20Rik, ENSMUSG00000106991, Tbx3, Slc8b1, Sh2b3, P2rx7, Tmem120b, Rsrc2, Denr, Vps37b, Gm43661, Snrnp35, Ncor2, Scarb1, Aacs, Psph, Sumf2, Vkorc1l1,
Asl, Ndufa12-ps, Gm29681, Gm25492, Upk3b, Cyp3a13, Zkscan1, Mafk, Gm43195, Gna12, ENSMUSG00000104978, ENSMUSG00000108207, Gm42531, ENSMUSG00000107387, Tes, Gm15473, Met, Capza2, Gcc1, Tnpo3, Zc3hc1, Lncpint, Gm13844, Gm13848, Akr1b1,
Akr1b7, Hipk2, Trbv31, Clcn1, Zfp282, Zfp783, Gm32479, Hnrnpa2b1, Cbx3, Snx10, Hotairm1, Gm24355, Adcyap1r1, Nt5c3, Vmn1r4, Gm6786, Gm25260, Serbp1, Gm42889, Smyd1, Krcc1, Mir8112, Immt, Gm44771, Dnah6,
ENSMUSG00000107440, Wbp1, Tex261, Tprkb, Nat8f1, Gm7542, Pcyox1, Asprv1, Gm44152, Gfpt1, Gm44415, Gkn1, Gm43903, ENSMUSG00000097693, 1810044D09Rik, Gm15737, ENSMUSG00000094510, Gm33201, Gm43953, Gm44439, Rad18, Tatdn2, Hrh1, Erc1, Gm44124,
ENSMUSG00000093409, Slc2a3, Gm15884, Spsb2, Scnn1a, ENSMUSG00000101191, Gm44009, Olr1, Gabarapl1, ENSMUSG00000097675, Smim10l1, 4933406J09Rik, Dusp16, Gm44238, Plbd1, Mgst1, Slco1c1, Cmas, ENSMUSG00000107839, ENSMUSG00000087302, Bcat1, Bmal2, ENSMUSG00000107964, Gm15929, Zfp628,
Zfp579, Zfp667, Kptn, Gm44613, Mir3100, Gipr, Pvr, ENSMUSG00000090075, Zfp180, Zfp112, Pinlyp, Xrcc1, Mir7048, B3gnt8, B9d2, Plekhg2, Sycn, Gm44618, Sirt2, Nfkbib, Lgals7, Zfp27, Mir7668, Zfp82, Zfp146,
Gm5113, Dmkn, Gpatch1, Slc7a9, 2610021A01Rik, Gm6872, Zfp975, Klk9, Rcn3, Gm45669, Rps11, Nucb1, Plekha4, Ppp1r15a, 0610005C13Rik, Sack1e, Abcc6, Gm2788, Fancf, ENSMUSG00000095010, Gm44627, Mir6416, ENSMUSG00000109039, Ttc23, Fam169b,
Gm44692, Nr2f2, ENSMUSG00000109028, ENSMUSG00000109021, Chaserr, ENSMUSG00000108603, Isg20, Mfge8, Polg, ENSMUSG00000108599, Gm45203, Gm45206, Vps33b, Man2a2, Gm44851, Gm15880, Zscan2, Wdr73, Alpk3, BC048679, Gm45867, Gm32850, Gm45056, Gm45201, Usp35,
Kctd21, Pak1, Tsku, Uvrag, Gm45185, Stard10, Stim1, Or51aa2, Trim6, Tpp1, ENSMUSG00000094199, ENSMUSG00000109749, Eif4g2, Parva, Tead1, Bmal1, Pik3c2a, ENSMUSG00000108461, Arl6ip1, Gm45236, Polr3e, ENSMUSG00000089631, Slc5a11, Nsmce1, Eif3c
